Kinase: PDK2 (pyruvate dehydrogenase kinase 2)
Species: Homo sapiens
Database: KEA3, PhosphoSitePlus 2021 library
Content: substrates from PhosphoSitePlus

Substrates (2):
PDHA1, PDHA2
